Set: Bergmann Glial Cell Brain Non-Microglia CL:0000644
Species: Mus musculus
Database: Enrichr library Tabula Muris
Set type: marker genes of a cell type
Resource: https://tabula-muris.ds.czbiohub.org/

Genes (74):
- A2m (alpha-2-macroglobulin)
- Aard (alanine and arginine rich domain containing protein)
- Abi3bp (ABI family member 3 binding protein)
- Acsbg1 (acyl-CoA synthetase bubblegum family member 1)
- Acsm5 (acyl-CoA synthetase medium-chain family member 5)
- Agt (angiotensinogen)
- Aldh1a1 (aldehyde dehydrogenase family 1, subfamily A1)
- Dao (D-amino acid oxidase)
- Aqp4 (aquaporin 4)
- Btbd17 (BTB domain containing 17)
- Cacng5 (calcium channel, voltage-dependent, gamma subunit 5)
- Cd70 (CD70 antigen)
- Cdh22 (cadherin 22)
- Clec3b (C-type lectin domain family 3, member b)
- Cmya5 (cardiomyopathy associated 5)
- Cnpy1 (canopy FGF signaling regulator 1)
- Colec12 (collectin sub-family member 12)
- Cox7b2 (cytochrome c oxidase subunit 7B2)
- Cpsf4l (cleavage and polyadenylation specific factor 4-like)
- Ctxn3 (cortexin 3)
- Ddo (D-aspartate oxidase)
- Elovl2 (ELOVL fatty acid elongase 2)
- Fxyd1 (FXYD domain-containing ion transport regulator 1)
- Fzd1 (frizzled class receptor 1)
- Gabra4 (gamma-aminobutyric acid type A receptor subunit alpha 4)
- Gdf10 (growth differentiation factor 10)
- Gjb6 (gap junction protein, beta 6)
- Gpc6 (glypican 6)
- Gpr37l1 (G protein-coupled receptor 37-like 1)
- Gria1 (glutamate receptor, ionotropic, AMPA1 (alpha 1))
- Grid2 (glutamate receptor, ionotropic, delta 2)
- Hk2 (hexokinase 2)
- Hopx (HOP homeobox)
- Hsd11b1 (hydroxysteroid 11-beta dehydrogenase 1)
- Irx2 (Iroquois homeobox 2)
- Irx5 (Iroquois homeobox 5)
- Kcnn2 (potassium intermediate/small conductance calcium-activated channel, subfamily N, member 2)
- Lcat (lecithin cholesterol acyltransferase)
- Lgi4 (leucine-rich repeat LGI family, member 4)
- Lrig1 (leucine-rich repeats and immunoglobulin-like domains 1)
- Lrrc2 (leucine rich repeat containing 2)
- Lxn (latexin)
- Maf (MAF bZIP transcription factor)
- Man1c1 (mannosidase, alpha, class 1C, member 1)
- Map2k6 (mitogen-activated protein kinase kinase 6)
- Mdk (midkine)
- Mlc1 (megalencephalic leukoencephalopathy with subcortical cysts 1 homolog (human))
- Msx2 (msh homeobox 2)
- Mybpc1 (myosin binding protein C, slow-type)
- Npy (neuropeptide Y)
- Otoa (otoancorin)
- Pax3 (paired box 3)
- Pde9a (phosphodiesterase 9A)
- Phyhd1 (phytanoyl-CoA dioxygenase domain containing 1)
- Pla2g7 (phospholipase A2, group VII (platelet-activating factor acetylhydrolase, plasma))
- Pm20d1 (peptidase M20 domain containing 1)
- Slc14a1 (solute carrier family 14 (urea transporter), member 1)
- Slc22a4 (solute carrier family 22 (organic cation transporter), member 4)
- Slc38a1 (solute carrier family 38, member 1)
- Slc39a12 (solute carrier family 39 (zinc transporter), member 12)
- Slc4a4 (solute carrier family 4 (anion exchanger), member 4)
- Slco4a1 (solute carrier organic anion transporter family, member 4a1)
- Spag5 (sperm associated antigen 5)
- Syt10 (synaptotagmin X)
- Timp4 (tissue inhibitor of metalloproteinase 4)
- Tlcd1 (TLC domain containing 1)
- Tnc (tenascin C)
- Tspan33 (tetraspanin 33)
- Ttll3 (tubulin tyrosine ligase-like family, member 3)
- Ucma (upper zone of growth plate and cartilage matrix associated)
- Whrn (whirlin)
- Wnt6 (WNT family member 6)
- Zic1 (zinc finger protein of the cerebellum 1)
- Zic4 (zinc finger protein of the cerebellum 4)
